Plenodomus lingam/Leptosphaeria maculans 'brassicae' group: curated Gene Ontology annotations
Source: UniProt-GOA
Evidence codes: EXP inferred from experiment

effector-mediated perturbation of host innate immune response by symbiont (biological process, GO:0140404)
- avrLm6 (AvrLm6 protein): involved in, EXP PMID:17427816
- avrLm1 (AvrLm1 protein): involved in, EXP PMID:16556221; involved in, EXP PMID:23206118
